# TG(18:0/20:1(11Z)/20:3(5Z,8Z,11Z))

Organism: Homo sapiens
Source: Harmonizome dataset HMDB Metabolites of Enzymes
Set type: metabolite
Association: protein-metabolite associations by manual literature curation
Measurement: association by literature curation

Genes (34):
PNPLA4, APOA1, PNLIPRP1, LIPA, MOGAT2, LIPG, APOA5, CPT2, CETP, LPL, DGAT2, APOE, LIPE, MOGAT3, PNLIP, LIPF, SLC27A1, CEL, CD36, LIPC, CES1, DGAT1, PLB1, P4HB, APOC3,
APOB, PNPLA3, MTTP, CPT1A, MOGAT1, APOA4, CPT1B, MGLL, PNLIPRP2

Link: http://www.hmdb.ca/metabolites/HMDB44974
